Retigabine
Homo sapiens, DSigDB

Evidence: ChEMBL activity

Targets (2):
- KCNQ2 (potassium voltage-gated channel subfamily Q member 2)
- KCNQ3 (potassium voltage-gated channel subfamily Q member 3)
